Disease: Acute interstitial nephritis
Species: Homo sapiens
Database: DisGeNET, all sources
UMLS: C0149937
Class: Disease or Syndrome

Score below 0.1, mostly text-mined (7):
IGAN1 CNR1 IL9 PTGS2 CCL2 TNF WNT10A
